Organism: Homo sapiens
Source: Harmonizome dataset DrugBank Drug Targets
Set type: drug
Association: protein-drug associations by manual literature curation
Measurement: association by literature curation

Genes (27):
- ABCB11 (ATP binding cassette subfamily B member 11)
- ACSL4 (acyl-CoA synthetase long chain family member 4)
- CYP19A1 (cytochrome P450 family 19 subfamily A member 1)
- CYP1A1 (cytochrome P450 family 1 subfamily A member 1)
- CYP2B6 (cytochrome P450 family 2 subfamily B member 6)
- CYP2C19 (cytochrome P450 family 2 subfamily C member 19)
- CYP2C8 (cytochrome P450 family 2 subfamily C member 8)
- CYP2C9 (cytochrome P450 family 2 subfamily C member 9)
- CYP3A4 (cytochrome P450 family 3 subfamily A member 4)
- CYP3A5 (cytochrome P450 family 3 subfamily A member 5)
- CYP3A7 (cytochrome P450 family 3 subfamily A member 7)
- ESRRA (estrogen related receptor alpha)
- ESRRG (estrogen related receptor gamma)
- PPARG (peroxisome proliferator activated receptor gamma)
- SERPINE1 (serpin family E member 1)
- SLC29A1 (solute carrier family 29 member 1 (Augustine blood group))
- SLCO1B1 (solute carrier organic anion transporter family member 1B1)
- UGT1A1 (UDP glucuronosyltransferase family 1 member A1)
- UGT1A10 (UDP glucuronosyltransferase family 1 member A10)
- UGT1A3 (UDP glucuronosyltransferase family 1 member A3)
- UGT1A4 (UDP glucuronosyltransferase family 1 member A4)
- UGT1A6 (UDP glucuronosyltransferase family 1 member A6)
- UGT1A7 (UDP glucuronosyltransferase family 1 member A7)
- UGT1A8 (UDP glucuronosyltransferase family 1 member A8)
- UGT1A9 (UDP glucuronosyltransferase family 1 member A9)
- UGT2B15 (UDP glucuronosyltransferase family 2 member B15)
- UGT2B7 (UDP glucuronosyltransferase family 2 member B7)

Set: Troglitazone
Link: http://www.drugbank.ca/drugs/DB00197
